Organism: Rattus norvegicus
Source: PathWhiz, Enrichment Map gene sets
Note: members projected from human orthologs

Genes (7):
Gnaq, Gnb1, Hrh1, Itpr1, Nfkb1, Plcb1, Prkcb

Pathway: Levocetirizine H1-Antihistamine Action
Identifier: PW060053
